Organism: Mus musculus
Source: Alliance of Genome Resources disease annotations
Evidence codes: IEA electronic annotation; TAS traceable author statement

Associated genes (2):
- Fgfr1 (fibroblast growth factor receptor 1): implicated, TAS (Fgfr1<tm2.1Cxd>) PMID:21538817; TAS (Fgfr1<tm1Led>) PMID:8001823 | implicated via orthology, IEA based on FGFR1 (Hsa)
- Fgfr2 (fibroblast growth factor receptor 2): implicated via orthology, IEA based on FGFR2 (Hsa) | implicated, TAS (Fgfr2<tm2.3Dsn>) PMID:11274405

Disease: Pfeiffer syndrome
An acrocephalosyndactylia that has material basis in mutations in the FGFR1 and FGFR2 gene which results in premature fusion located in skull.
Identifier: DOID:14705
Synonyms: acrocephalosyndactylia type V; acrocephalosyndactyly, type 5; acrocephalosyndactyly, type V; ACS5; ACS V; Noack syndrome
Parent terms: is a autosomal dominant disease; is a acrocephalosyndactylia
